Organism: Mus musculus
Source: TFLink, small-scale evidence

Targets (5):
- Ifi204 (interferon activated gene 204): chromatin immunoprecipitation assay, inferred by curator [GTRD, TRRUST]; PMID 29087512, 27924024, 16556596
- Atp2a2 (ATPase, Ca++ transporting, cardiac muscle, slow twitch 2): chromatin immunoprecipitation assay, inferred by curator [GTRD, TRRUST]; PMID 29087512, 27924024, 18378906
- Id2 (inhibitor of DNA binding 2): chromatin immunoprecipitation assay, inferred by curator [GTRD, TRRUST]; PMID 17604724, 29087512, 27924024
- Fgf10 (fibroblast growth factor 10): inferred by curator [TRRUST]; PMID 29087512, 12490567
- Nppa (natriuretic peptide type A): chromatin immunoprecipitation assay, inferred by curator [GTRD, TRRUST]; PMID 14978031, 29087512, 27924024

Transcription factor: Tbx5 (T-box 5)
